Set: GOBP_ACYLGLYCEROL_TRANSPORT
Species: Mus musculus
Database: MSigDB 2026.2.Mm, GO biological process
Description: acylglycerol transport
Exact source: GO:0034196

Members (9):
- Angptl3 (angiopoietin-like 3)
- Angptl4 (angiopoietin-like 4)
- Apoh (apolipoprotein H)
- Cd36 (CD36 molecule)
- Dennd5b (DENN domain containing 5B)
- Lpcat3 (lysophosphatidylcholine acyltransferase 3)
- Lpl (lipoprotein lipase)
- Mttp (microsomal triglyceride transfer protein)
- Prap1 (proline-rich acidic protein 1)
